microRNA set: HCRTR1
Species: Homo sapiens
Database: miEAA, miRTarBase mature

microRNAs (1):
- hsa-miR-335-5p
